GO term: coumarin catabolic process
Species: Rattus norvegicus
Database: Gene Ontology annotations
Description: The chemical reactions and pathways resulting in the breakdown of coumarins, compounds derived from the phenylacrylic skeleton of cinnamic acids.
Identifier: GO:0046226
Synonyms: coumarin breakdown; coumarin catabolism; coumarin degradation
Parent terms: is a coumarin metabolic process; is a phenylpropanoid catabolic process
Aspect: biological process
Evidence codes: IDA direct assay; IEA electronic annotation

Genes annotated directly (4):
- Pon3 (paraoxonase 3): involved in, IDA PMID:12946270
- Ugt1a7c (UDP glucuronosyltransferase 1 family, polypeptide A7C): involved in, IDA PMID:15502008; IEA
- Ugt1a8 (UDP glucuronosyltransferase family 1 member A8): involved in, IDA PMID:15502008; IEA
- Ugt1a9 (UDP glucuronosyltransferase family 1 member A9): involved in, IEA
